Organism: Rattus norvegicus
Source: Rat Genome Database disease ontology annotations
Evidence codes: ISO sequence orthology

Genes annotated directly (5):
- Bcor (BCL6 co-repressor): ISO from ClinVar PMID:24705251
- Notch1 (notch receptor 1): ISO from ClinVar PMID:22006338
- Pik3ca (phosphatidylinositol-4,5-bisphosphate 3-kinase, catalytic subunit alpha): ISO from ClinVar PMID:15016963
- Suz12 (SUZ12 polycomb repressive complex 2 subunit): ISO from ClinVar PMID:15225548
- Tert (telomerase reverse transcriptase): ISO from ClinVar PMID:23348503

Disease: IDH-wildtype glioblastoma
A glioblastoma that is characterized by high cellularity, high mitotic activity, necrosis or microvascular proliferation and that lacks mutations in IDH genes.
Identifier: DOID:0080878
Parent terms: is a glioblastoma
